# DENND5B-AS1

Organism: Homo sapiens
Source: Enrichr library lncHUB lncRNA Co-Expression
Set type: genes whose expression correlates most with the named gene across public RNA-seq samples
Resource: https://amp.pharm.mssm.edu/lnchub/

Genes (100):
AEN AGMAT AGXT2 AK4 ARGFX ARID3B ATP11C BHMT BHMT2 BKGD BNIP3 C19orf85 CDC25A CENPA CRIPTO DCAF4 DMGDH DND1 DNMT3B DNMT3L DPPA2 DPPA3 DPPA4 DPPA5 DPYS
EHHADH ENO1 ERCC6L FRAT2 GDF3 GJA10 GLDC GLYAT GLYATL1 HESX1 HOXB1 HUS1 HYAL4 IGF2BP1 KHDC1L KLF17 KLF18 KLRG2 KTI12 L1TD1 LIN28A LIN28B MAIP1 MRS2 MSH2
MTFR1 MYBL2 NANOG NANOGP8 NDUFAB1 NLRP2 NLRP7 NODAL NUDT15 OOEP ORC1 POU5F1 POU5F1B PRDM14 PRODH2 SALL4 SERPINB9 SHPK SLC7A3 TAF13 TBC1D23 TEAD4 TERF1 TET1 TNFRSF8
TPI1 TPRX1 TRIM60 TRIM71 TRIM75 TRIML2 UGT2B7 USP28 UTF1 VENTX VRTN WDHD1 ZFP42 ZFP57 ZIC3 ZNF492 ZNF534 ZNF676 ZNF716 ZNF723 ZNF729 ZNF878 ZSCAN10 ZSCAN2 ZYG11A
